Organism: Homo sapiens
Source: MSigDB 2026.2.Hs, GO cellular component

Members (888):
SEPTIN12, HTR6, EZR, RGS9BP, SLC26A3, TSSK4, TCTN1, AKAP3, CATSPERD, CEP350, SLC9B2, CDHR1, FLCN, KIF3B, TTLL9, DRC8, PMFBP1, PIN1, TUBB, CNGA1, DRC3, CIMIP2B, RILP, TMEM218, CDK10,
PCM1, TPPP2, LCA5L, RTTN, TEX55, MC4R, RAB8A, GARIN2, PRCD, DNAH5, USH1G, KIAA1671, CCDC68, EFHC2, CFAP99, ODAD2, NME9, RPGRIP1L, NXNL1, MAGI2, DRD1, ATP6V1D, CFAP251, PDE6A, CALM1,
ARFGEF2, NAXE, CST11, CFAP73, GPR19, PFKM, RPGR, SSNA1, DNAI2, ODF2, CBL, TEKTL1, MAP4, TEKT5, SEPTIN10, NME3, TEKT1, CFAP74, SLAIN2, DYNLRB1, OCRL, NEK8, HYLS1, STRC, IFT56,
MAP2K1, TTC8, CFAP210, CFAP206, SEPTIN7, PDE6B, SDCCAG8, TBC1D7, POC1B, KCNJ10, SPMIP6, PGK2, MORN5, CCDC178, JADE1, USH2A, NME5, CNTROB, VPS13A, GRK1, SORD, ULK4, ZMYND12, CABS1, RSPH6A,
CFAP157, SLC24A2, CNGA3, NPY2R, NME8, TEX12, SLC9C1, KIF5C, CIBAR1, DRC4, LRRC45, OPN1MW2, DNAH3, CDKL5, CALM3, BBS1, ARL13B, CCDC13, RABEP2, DRD2, GALR2, IFTAP, SAG, PKD2, TRPV4,
EVC, EHD1, PDE4C, CADPS2, ATXN10, CPLANE2, PSEN1, CDC14A, C2CD3, GPR157, WDR90, KIF5A, PSMB4, KIF9, PCDH11Y, OAZ3, SHANK2, PRPH2, PCARE, ENKUR, TTLL4, CD52, KISS1R, DAAM1, ENTR1,
CEP44, TSSK1B, PROM2, DRC2, TCP11X2, NOTCH2, STIL, TULP2, CIBAR2, CEP126, KIF2A, DYNLL1, LRRC46, DNAH12, PROM1, AKAP14, DEFB1, CYLD, TTLL11, SPACA5B, PKD1, CROCC, TTC23, KIF19, CATSPER2,
CCDC66, GRXCR1, SCNN1A, CFAP43, ARL6, CATSPER1, HAVCR1, GRK7, MARK4, DZIP1L, DNAI4, ODF1, SHANK3, OPN1SW, NPY5R, CNTRL, HAUS3, CDK2, LCA5, HVCN1, INTU, CIMAP3, AMBRA1, STRCP1, CDK20,
DHRS3, PKD1L1, CCR6, PCDHB15, RABL2A, MAPRE1, GNAQ, CCDC172, CYS1, EXOC7, CYB5D1, CC2D2B, PDZD7, IFT80, PCDH15, CEP104, BLOC1S6, CFAP44, SEPTIN9, DNAH10, KIAA1549, RSPH3, CFAP119, RNF38, TEKT2,
ARL3, KIF3C, HDAC6, PTCH2, DLD, CACNA1F, PTK2, WDR54, DZIP1, RAB27A, NIN, TBC1D30, ANKMY2, PJA2, CEP78, AKT1, DRD5, CFAP107, CATSPERQ, PKHD1, DYNC2I2, IFT46, CATSPER3, MXRA8, PAFAH1B1,
TTLL2, TACC3, SPATA3, RP1L1, RP1, TRPV3, KIF20B, CCDC40, CEP41, CBY1, C1orf87, KIF12, PTGS1, CFAP91, PTCHD3, NRCAM, GNGT1, KCTD10, LZTFL1, IQCB1, TUBG1, SPMIP11, KIF3A, CEP128, TUBB8,
C1orf115, ERC1, CFAP161, PDE6H, DYDC2, CIMIP2A, RPGRIP1, GUCA1B, AK9, KATNIP, TMEM80, MAK, CEP164, AGBL2, CEP192, MAFIP, NSUN7, CEP20, CPAP, SPICE1, TMEM237, CFAP418, TLE6, CCDC88A, GLI1,
EFCAB6, TTC21A, BBIP1, FFAR4, PEX6, CEP152, DRC1, MROH2B, USP9X, DRC5, EXOC4, DRC10, RAB11A, NEDD1, TAS2R4, KIF17, RSPH14, WHRN, PKM, MOSMO, GNAT3, TEKT3, TAS2R46, OPN3, IFT57,
DYNLT4, GUCY2F, SUFU, RILPL2, TTLL3, DNAH1, CFAP300, CIB2, DCDC2C, CFAP100, CIMIP5, CFAP221, DYNC2I1, EYS, DDX6, CFAP144P1, TACR3, RAB3IP, ATP1A4, TMEM232, SNTN, DLG5, MAP1B, RAB28, CIMIP7,
FAM161A, CFAP45, NPHP4, EFHC1, RAB37, CFAP263, DUSP21, ATP1B1, CLPSL2, LYAR, MICALL1, DYNLL2, ATG5, TSSK3, TUB, CIMIP6, CSNK1D, EVC2, CRB1, DISC1, CFAP90, ROPN1L, SPAG8, ERICH3, ODAD4,
TOGARAM2, PTPN23, C11orf97, EPS15, CCDC63, DNAH8, CTSH, CEP250, IFT70A, TTLL1, PRKAR2B, CFAP58, PRKCA, VCAN, GK2, INPP5E, FBXL13, ODF2L, CUL3, RHO, TUBA3D, SPMIP8, OPN1MW, ACTL7A, DNALI1,
TOGARAM1, FSIP2, PJVK, NEK5, SAXO6, GALR3, GLI3, SAXO2, FANK1, DCTN1, PRKACB, DNAH6, GRK4, CNGA2, CBY3, LDHA, PIERCE1, TULP1, CEP170, CFAP57, KLHL4, DNAAF11, ANO3, SPAG17, STK36,
DYNLRB2, GPR37L1, MYCBPAP, CATSPERZ, STX3, CFAP77, GNB5, RSPH10B2, PDGFRA, RAC1, DNAH2, HNF1A, HYDIN, BBS12, PHLPP2, WDR35, TEKT4, TTLL5, SPEF1, CFAP52, ARL2BP, DNHD1, KIF7, CLXN, LINC02914,
KIAA0586, PRLHR, CATSPER4, HIF1A, CCDC181, CEP131, LYZL6, SPTBN5, GPI, MNS1, ADCY10, TSSK6, ATP1A1, FHDC1, LRRC56, GUCY2D, GLI2, CAMSAP3, IFT140, TXNDC2, TMEM138, NPR2, PRKAR1B, GLIS2, SLC24A1,
TMEM216, TEDC1, OPN1LW, STOML3, UMOD, SLC22A14, TSGA10IP, AGBL4, ADGB, SPAG5, DNAH14, SPMIP10, LYZL4, PIP4K2A, MACIR, CEP83, TUBA1C, ATP2B4, SLIRP, EFHB, BBS4, ELMOD3, RAB10, DNAI3, SPACA5,
PRKAR2A, CYRIB, WDR19, SNAP29, CFAP70, OPN1MW3, TBC1D31, IL4I1, DNAI1, TUBD1, NEDD9, NEK4, SEL1L2, TMEM217, CIMAP1B, CFAP53, CFAP36, CKAP2, TACR2, SPACA9, TUBA4A, CFAP126, PTCH1, INVS, CCDC17,
GAS2L2, GNA11, KNCN, CNBD2, CATSPERG, ANKS3, RIBC1, CFAP69, TEKTIP1, RSPH4A, MAP1A, TULP3, TMEM17, ENKD1, WDR11, FLACC1, DCDC2, TUBB2A, TUBB3, TCP11X1, GNAT1, NME7, TACR1, CCDC170, NUBP1,
ARL16, CILK1, TAS2R43, CCDC81, RAB15, SAXO4, PPEF2, GLE1, TTLL6, RAP1A, FUZ, PRKACG, LDHC, RABL2B, DNAL4, DNAH7, ACTA2, RGS9, DNAJB13, ADCY5, EPPIN, ALMS1, PDE6G, DNAH9, CFAP61,
IQUB, GRK2, TTC29, PDCL, IFT27, TTLL13, ALPK1, CSPP1, CNGA4, DRC9, MCHR1, CCDC34, TUBA1B, GNB1, CCSAP, CCDC38, SSTR3, BBOF1, BBS10, CEP162, HSP90AA1, BRWD1, IFT43, TTC21B, RSPH9,
IFT74, CFAP410, CFAP65, CENPF, CATSPERE, IRGC, CDKL1, SSX1, DYNC2H1, ARRB1, CALM2, CETN3, B9D2, SLC9B1, ABRACL, ATG7, KCNQ1, SAXO1, CSNK1A1, CALCR, TSGA10, QRICH2, CEP15, TMEM107, CCDC39,
TTLL8, TUBA1A, MPHOSPH9, ARL13A, WDR49, NAPEPLD, SPMIP9, SQSTM1, ARHGAP35, CFAP20, FBXW8, KIF5B, CFAP96, PACRG, MKKS, DYNLT2B, ABCA4, BBS7, GPR83, DYNLT3, MLF1, CETN1, NHERF1, AURKA, ROPN1,
CNGB3, PIK3R4, GSTM3, RSPH1, GRIN2B, SLC24A4, CIMAP1A, SEPTIN4, CFAP54, PCDHB13, UBXN10, PDC, BBS9, NPFFR1, IQCE, DNAI7, TUBA3C, SEPTIN2, GNAT2, DNAL1, IFT54, IFT38, IFT88, MAP1LC3B, CC2D2A,
DRC11, CFAP141, PSMA6, CCDC42, TPGS1, TBC1D21, ULK3, CNGB1, PGAM4, DYNLT1, CDK5RAP2, TOMM20, SMO, PRKAR1A, RRP7A, ADCY3, OPN5, INHA, CASK, ANKS6, CAV1, ROPN1B, SPEF2, C11orf42, PKD2L1,
TUBB4B, MYO3B, AK7, TTLL7, EFCAB7, CAMSAP2, TCP11, PIERCE2, HYAL3, TNPO1, IFT70B, TXNDC15, PIK3C3, LUZP1, IFT122, AK2, SEPTIN6, VDAC2, IFT20, IFT22, KCNU1, CIMIP2C, SPATA7, SLC26A8, SPATA6,
AJM1, NPHP3, ARR3, BEST2, TUBB1, GPR161, HTR7, RCVRN, USH1C, UNC119B, OPN4, MERTK, TMEM231, TCTN3, CEP63, CABCOCO1, WRAP73, ANK3, BBS2, DYDC1, RP2, CATSPERH, SPATA19, CT55, ATG16L1,
ATP1B3, DNAH11, CIMIP1, TBC1D32, ADCY6, CPLANE1, FSCB, IFT25, CFAP95, CFAP46, ANXA1, ELMOD1, FAM149B1, USP26, DNAH17, CATSPERT, RAB34, WDR64, TBCC, IFT81, CDC45, TBATA, RD3, IFT172, MOK,
AHI1, ATP2B2, MAPK15, SPA17, EML5, KCNF1, PDE6D, SPACA3, FBF1, USP48, DAW1, TMEM67, TUBB2B, MYOC, CFAP276, CLTB, STARD10, RIBC2, PRKACA, TZMP1, TUBB4A, NUBP2, DYNC1I2, TCTN2, PDE1C,
CFAP68, CFAP144, AK1, CETN2, FAM184A, ATG14, SPAG16, IFT52, AK8, ABHD2, ADAM32, CEP19, GPR45, TTBK2, B9D1, HSPD1, PPP3R2, ADAMTS20, OXCT2, PHYH, TBX3, RUVBL1, CIMIP4, ADAMTS9, MYRIP,
EHD3, TSPEAR, CATSPERB, GPR88, MYO7A, LRRC23, GUCA1A, CEP295NL, CABYR, CD24, HOATZ, BSG, WBP2NL, OFD1, EFCAB9, KIFAP3, TAPT1, FHAD1, DLEC1, ADAM15, POC1A, SSX2IP, TEDC2, ODAD3, SCLT1,
HHIP, DNAAF19, GUCA1C, MKS1, SLC26A6, GABARAP, ACE2, PDE6C, DCTN2, ROM1, WDPCP, GUCA1ANB-GUCA1A, CCDC61, RILPL1, AKAP4, ARMC9, CFAP184, RSPH10B, CERKL, CEP43, DRC7, CCDC120, P2RY1, CCDC146, NPHP1,
ODAD1, TOPORS, SPATA33, KIF27, IMPG1, DNAAF1, DYNC2LI1, CFAP47, BBS5, CEP290, SPATA4, SPAG6, CEP89

Gene list: GOCC_CILIUM
cilium
Exact source: GO:0005929
